histone H4K20 methyltransferase activity
Canis lupus familiaris, Gene Ontology annotations

Catalysis of the reaction: S-adenosyl-L-methionine + histone H4 L-lysine (position 20) = S-adenosyl-L-homocysteine + histone H4 N6-methyl-L-lysine (position 20). This reaction is the addition of a methyl group to the lysine residue at position 20 of the histone H4 protein.

Identifier: GO:0042799
Synonyms: histone H4 lysine 20-specific methyltransferase activity; histone H4K20 methylation; histone lysine N-methyltransferase activity (H4-K20 specific); histone methylase activity (H4-K20 specific); histone methyltransferase activity (H4-K20 specific); histone-H4K20 methyltransferase activity
Parent terms: is a protein-lysine N-methyltransferase activity; is a histone H4 methyltransferase activity
Child terms with annotated genes: histone H4K20me methyltransferase activity (3); histone H4K20 trimethyltransferase activity (1); histone H4K20 monomethyltransferase activity (3)
Aspect: molecular function
Evidence codes: IBA biological aspect of ancestor; IEA electronic annotation

Genes annotated directly (4):
- KMT5B (lysine methyltransferase 5B): enables, IEA
- KMT5C (lysine methyltransferase 5C): enables, IEA; IBA
- SETD4 (SET domain containing 4): enables, IBA; IEA
- SMYD5 (SMYD family member 5): enables, IEA; IBA

Further genes annotated to more specific terms (2):
- PRDM6 (PR/SET domain 6)
- TP53BP1 (tumor protein p53 binding protein 1)
